# Hepatic endothelial cell, Liver

Organism: Mus musculus
Source: CellMarker 2.0
Tissue: Liver
Condition: normal

Marker genes (3):
- Emcn (endomucin): experiment (PMID 32791884)
- Kdr (kinase insert domain protein receptor): experiment (PMID 32791884)
- Lyve1 (lymphatic vessel endothelial hyaluronan receptor 1): experiment (PMID 32791884)

Papers: No Evidence for Erythro-Myeloid Progenitor-Derived Vascular Endothelial Cells in Multiple Organs. Circulation research 2020 (PMID 32791884)
